# CXCL2

Organism: Homo sapiens
Source: Harmonizome dataset DGIdb Drug Targets 2026
Set type: drug
Association: protein-drug associations by data aggregation and curation
Measurement: association by data aggregation

chemokine (C-X-C motif) ligand 2. This antimicrobial gene is part of a chemokine superfamily that encodes secreted proteins involved in immunoregulatory and inflammatory processes. The superfamily is divided into four subfamilies based on the arrangement of the N-terminal cysteine residues of the mature peptide. This chemokine, a member of the CXC subfamily, is expressed at sites of inflammation and may suppress hematopoietic progenitor cell proliferation. [provided by RefSeq, Sep 2014] (NCBI Entrez Gene Database, 2920)

Genes (1):
- CXCR2 (C-X-C motif chemokine receptor 2)

Link: https://dgidb.org/results?searchType=drug&searchTerms=CXCL2
